# 8-oxo-dGDP phosphatase activity (GO:0044715)

Organism: Homo sapiens
Source: miEAA, GO Annotations indirect mature

microRNAs (40):
- hsa-let-7a-5p
- hsa-let-7e-5p
- hsa-miR-1224-3p
- hsa-miR-1236-3p
- hsa-miR-1237-3p
- hsa-miR-1248
- hsa-miR-1250-3p
- hsa-miR-1281
- hsa-miR-153-5p
- hsa-miR-192-5p
- hsa-miR-215-5p
- hsa-miR-218-5p
- hsa-miR-2682-3p
- hsa-miR-3152-5p
- hsa-miR-3183
- hsa-miR-3194-5p
- hsa-miR-34a-5p
- hsa-miR-4257
- hsa-miR-4279
- hsa-miR-4286
- hsa-miR-4433b-5p
- hsa-miR-4469
- hsa-miR-4723-3p
- hsa-miR-5193
- hsa-miR-6515-3p
- hsa-miR-660-3p
- hsa-miR-6769b-3p
- hsa-miR-6778-3p
- hsa-miR-6781-3p
- hsa-miR-6791-3p
- hsa-miR-6819-3p
- hsa-miR-6829-3p
- hsa-miR-6836-3p
- hsa-miR-6847-5p
- hsa-miR-6849-3p
- hsa-miR-6868-3p
- hsa-miR-6877-3p
- hsa-miR-7111-3p
- hsa-miR-7977
- hsa-miR-877-3p
